Organism: Mus musculus
Source: Rat Genome Database disease ontology annotations
Evidence codes: IAGP association of genotype and phenotype; ISO sequence orthology

Genes annotated directly (1):
- Dnah8 (dynein, axonemal, heavy chain 8): IAGP from MouseDO; ISO from OMIM; ISO from ClinVar PMID:16199547

Disease: spermatogenic failure 46
A spermatogenic failure characterized by male infertility due to asthenoteratozoospermia with multiple morphologic abnormalities of the flagella and disorganization of the axonemal and periaxonemal structures that has material basis in homozygous or compound heterozygous mutation in the DNAH8 gene on chromosome 6p21.2.
Identifier: DOID:0112164
Synonyms: DNAH8-RELATED CONDITION; SPGF46
Parent terms: is a autosomal recessive disease; is a spermatogenic failure
